Set: Lymphatic neoplasm
Species: Homo sapiens
Database: Enrichr library Rare Diseases GeneRIF Gene Lists
Set type: genes associated with a disease
Resource: https://www.ncbi.nlm.nih.gov/gene/about-generif

Genes (134):
AFAP1-AS1, AKT1, ALDH1A1, ANGPT2, AURKA, BCL2, BECN1, BIRC5, BMI1, BRAF, BRCA1, CAV1, CCL21, CCND1, CCR7, CD24, CD274, CD44, CD82, CDH1, CDH2, CDKN1A, CDKN1B, CDKN2A, CEACAM5,
CFL1, CRP, CTNNB1, CXCL1, CXCL12, CXCL8, CXCR4, CYTOR, DCLK1, DKK1, E2F1, EGFR, EIF4E, EPAS1, EPCAM, ERBB2, ERCC1, ESR1, EZH2, EZR, FGFR1, FLT1, FLT4, FOXO3, FOXP3,
GAS5, GSK3B, H19, HAGLR, HGF, HIF1A, HMGA2, HOTAIR, IGF1R, IGFBP3, IL6, ITGB1, JAG1, KRAS, KRT19, LGR5, MACC1, MALAT1, MAPK1, MCL1, MIR106A, MIR125B1, MIR126, MIR138-1, MIR145,
MIR148A, MIR195, MIR200C, MIR203A, MIR21, MIR218-1, MIR34A, MIR373, MIR451A, MKI67, MLH1, MMP2, MMP9, MTA1, MTDH, MTOR, MUC1, MYC, NAMPT, NFKB1, NME1, NOTCH1, PANDAR, PDCD1, PDCD1LG2,
PDPN, PIK3CA, POU5F1, PROM1, PTEN, PTGS2, RAC1, RAD51, SATB1, SERPINB5, SHH, SIRT1, SMAD4, SNAI1, SNAI2, SOX2, SOX4, SPARC, STAT3, STMN1, TERT, TGFB1, TIMP1, TNC, TP53,
TWIST1, UCA1, VEGFA, VEGFC, VEGFD, VIM, VTCN1, YAP1, ZEB1
